autosomal dominant mendelian susceptibility to mycobacterial diseases due to partial IFNgammaR2 deficiency
Homo sapiens, GenCC gene-disease validity submissions

Identifier: MONDO:0017903

Genes (1):
- IFNGR2 (interferon gamma receptor 2): supportive (autosomal dominant, Orphanet)
